Gene set: acute intermittent porphyria homozygous dominant
Species: Homo sapiens
Database: Enrichr library Enrichr Users Contributed Lists 2020
Set type: gene lists contributed by users
Resource: https://maayanlab.cloud/Enrichr

Genes (38):
ADARB1, AKT1S1, ALAS1, ARC, CCDC136, CELSR3, CEP131, CLDN11, CNP, CNTN2, DDR1, ENPP2, FXYD6, FXYD6P3, GSN, IGF2, IGFBP2, IGSF5, MAG, MAL, MOG, NPY, NRBP2, NTAN1, PARP1,
PCP4, PDP1, PLP1, PRKCD, RABGGTB, RAMP3, RASGEF1A, SOX10, SST, TSPAN2, TXNIP, VIM, WNT3
